# Ichthyosis Vulgaris

Organism: Homo sapiens
Source: DisGeNET, all sources
Class: Disease or Syndrome; Congenital Abnormality

Score 0.3 or more (1):
- FLG (filaggrin)

Score 0.1 to 0.3 (2):
- LBR (lamin B receptor)
- CCDST (cervical cancer associated DHX9 suppressive transcript)

Score below 0.1, mostly text-mined (7):
STS, COL7A1, JUN, KRT10, TGM1, TGM3, TGM5

UMLS: C0079584
